Kinase: CDC42BPB (CDC42 binding protein kinase beta)
Species: Homo sapiens
Database: KEA3, mentha library
Content: binding partners from mentha

Interacting proteins (28):
- BRIX1 (biogenesis of ribosomes BRX1)
- CDC42 (cell division cycle 42)
- CDC42BPA (CDC42 binding protein kinase alpha)
- CDKN3 (cyclin dependent kinase inhibitor 3)
- DCD (dermcidin)
- DDX21 (DExD-box helicase 21)
- FAM167A (family with sequence similarity 167 member A)
- GRPR (gastrin releasing peptide receptor)
- INKA2 (inka box actin regulator 2)
- KRT78 (keratin 78)
- KSR2 (kinase suppressor of ras 2)
- LGR4 (leucine rich repeat containing G protein-coupled receptor 4)
- LURAP1 (leucine rich adaptor protein 1)
- LURAP1L (leucine rich adaptor protein 1 like)
- MAP2K5 (mitogen-activated protein kinase kinase 5)
- MTMR7 (myotubularin related protein 7)
- MYO18A (myosin XVIIIA)
- ORC2 (origin recognition complex subunit 2)
- PPM1A (protein phosphatase, Mg2+/Mn2+ dependent 1A)
- PPP5C (protein phosphatase 5 catalytic subunit)
- PRKCZ (protein kinase C zeta)
- PYGM (glycogen phosphorylase, muscle associated)
- RIPK1 (receptor interacting serine/threonine kinase 1)
- RPL3 (ribosomal protein L3)
- RPL35 (ribosomal protein L35)
- RXRB (retinoid X receptor beta)
- TJP1 (tight junction protein 1)
- UBXN2B (UBX domain protein 2B)
